Gene set: CDK2
Species: Homo sapiens
Database: Harmonizome dataset Pathway Commons Protein-Protein Interactions
Description: cyclin-dependent kinase 2. This gene encodes a member of a family of serine/threonine protein kinases that participate in cell cycle regulation. The encoded protein is the catalytic subunit of the cyclin-dependent protein kinase complex, which regulates progression through the cell cycle. Activity of this protein is especially critical during the G1 to S phase transition. This protein associates with and regulated by other subunits of the complex including cyclin A or E, CDK inhibitor p21Cip1 (CDKN1A), and p27Kip1 (CDKN1B). Alternative splicing results in multiple transcript variants. [provided by RefSeq, Mar 2014] (NCBI Entrez Gene Database, 1017)
Link: http://www.ncbi.nlm.nih.gov/gene/1017
Set type: interacting protein
Association: protein-protein associations from low-throughput or high-throughput protein-protein interaction data
Measurement: association by data aggregation

Genes (1321):
ACTN4 EPHB3 MAPK14 APC MTHFD2 ARPC4 SSBP1 SPAG9 SMAD4 PSMB10 PCK2 MLLT1 DLG1 EZH2 MYCN TERF2 THOC1 ILF2 SYK YWHAE AP1B1 ANXA2 CNKSR2 KMT2D SLFN5
MSH5 CCND1 RAB8B SLC25A4 FLG2 SERPINB9 MAP3K2 MAZ NSDHL PRKAR1A PCBP2 APOD RAC3 RPL26 CHEK1 SLC25A11 MAGED2 UBE2I RPL3 AP2A1 TMEM54 PAICS CDC45 APOO CDK15
BET1 RABAC1 SLC25A6 H2AC12 ATP5F1B MSANTD4 PRKAA1 NFYA ORC2 MARK1 SUPT16H MAP3K4 CDC25A MRPS18B CLASP1 RAB11B SYNE1 TPP2 VDAC1 YWHAQ ARHGDIA PODXL MDH2 IPO7 NME1
DTL NDE1 MCM7 DNM1L NHERF1 CDK1 NEDD8 LMNB2 PSMB5 ZHX1 LSM2 RPS20 WDR5 TANK FRYL MITF SACK1D FERMT2 PNP RPS6KA3 IGHA1 ATP2A3 FYN PGR CNOT7
BCL2 ABL1 KRT8 TF YIPF1 KYNU KPNA2 MARCKS RPS6KA6 SUDS3 ZBTB16 ARHGAP19 ORC1 PAFAH1B2 CDC42BPA FSCN1 PTPN2 POLM EIF2S3 FOXO1 TKT HSP90B1 PSMC1 CAMK2B CDK13
NR1I2 BRCA1 ZC3HC1 HNRNPH2 CAMK2A ORC6 PHKG2 ACOX3 TLN1 CAPZB GPI LRPPRC PRKAB2 HSP90AB1 ACTR1B PRMT1 TARS1 DES APEX1 ACTR1A ACVR1 TNPO2 RRN3 ANXA5 ATM
RAB5C SLAIN2 TNRC6C MCM4 AURKB PSMA3 H1-1 RAD9A HDLBP MAP3K3 SNW1 BRD3 DIAPH1 SPEG ADCK1 NAA25 DPYSL2 NCAPH GAK VCP AKIRIN2 DOK1 CCDC6 CNP MED1
KPNB1 RPL27 DBF4 SEC16A TIMM44 ITGB3BP DSTN PSMD2 NUP153 MARK3 RPL35A E2F3 COPB1 NTRK1 CRABP2 WDR1 SART3 EIF5A2 ATR DIS3 CALR ONECUT1 G3BP1 CCT8 AFDN
CEBPA TPM1 WASF1 TNPO1 H2BC21 CDC37 MAPK15 SF3B2 JUP QTRT1 CAMSAP1 RCBTB1 GDI1 RPS5 CDK9 SORT1 POLR2A ACTC1 NCOR1 MCM2 SKP2 HNRNPD VPS35 MKI67 OAT
RPS6KA2 LDHA IDH2 H1-5 UGDH AAK1 PSMA7 H2BC3 RB1 NUP50 ORC3 CSNK2A1 ERH MAPK8 DSC1 TMED10 CEP55 TRIM21 EIF3C MCM6 IER3IP1 DYRK1A PPP1CA DBNL PDIA3
ESR1 MSN NAT1 GLG1 GSK3B CCN3 BCCIP EIF3L IKBKG ZC3H18 RBM39 CCNJ DNAJA2 DSG1 TMPO UBE2N PKM RNPC3 HNRNPU UNG FOXC1 ANKRD17 HSPB1 DDX5 RXRA
SCML2 LIN52 PLS3 HRNR RAB10 TAOK3 SPTAN1 HNRNPA2B1 CCT4 RPS2 CPSF6 GSK3A GOT2 SENP3 CTTNBP2NL LYZ PSMB8 HIKESHI NQO2 EEF1A1 MSX1 TPM4 HUWE1 RPS14 POLE2
DSP NUP133 ORC5 CSNK1D ELAVL2 TMX1 BAZ2A HMGB1 CSNK1A1 ANAPC7 MTHFD1L MTHFD1 HSPE1 HYOU1 IPO5 RAD18 CDK6 DYNLL2 DIAPH3 SKA3 SRI AHNAK CDK16 LDHB PSMD14
SMARCB1 RBL1 RPS19BP1 RPS13 RPS6KA1 DDX17 MCM3 ELAVL1 CDK20 SRP19 CHD7 NUCLEOLIN TERF2IP PSMD3 TSLIG2 HNRNPA1 ABL2 ACOT13 TPM3 CELF2 UBE2M NONO IFITM2 AP3D1 ALDOC
PPP2CA MYL12A THOC2 DDX21 WDR41 PPIB COPG2 RPS28 FGR PSME3 CDKN1C IGF1R TNK2 MARK2 TUBB4B RPS15A FOXM1 RPL13 G6PD ACVR2B CUL3 KRT19 RAE1 TUBB3 YWHAB
EIF4G1 NCK2 GAPDH ZMAT5 ARID1A PPP1R12C ALDH5A1 TK1 INO80E CYB5R3 GNL3L DPM3 RPL11 IGKC GFPT1 PGD TBK1 PBRM1 RPL31 AURKA EIF4G3 PSMD10 PSMA2 MS4A3 DDX1
WDR48 TRRAP IQGAP3 NAP1L1 MYH8 RAC1 EIF4A3 RPS4Y1 RER1 OTUB1 TBKBP1 CDX2 E2F5 ACAA1 PRKCH PCMT1 GFAP SARNP PNN MYL6 CDC6 UPF2 LNX1 ZC3H11A HELLS
PHB1 OGT COPE TUBB RTCB SLC3A2 HSPA5 HOXC8 SNU13 PDS5B CDC5L CYCS MAP3K11 NOMO1 PSMD5 SUPT5H MYOD1 FES SRSF11 SIRT2 TANC1 PHGDH KPRP PTK2B EPHB1
C9orf40 TPT1 PLEC CAMK2G TCF3 RPL18 MFAP1 MNAT1 BCL7C NME2 ATP5F1A PRKAR2A CDK3 RBM3 CDC42 JPT2 DMAP1 HK1 CAMK2D SERPINE1 RBBP8 GIGYF2 PRKDC LRRK2 GADD45A
CENPF LIN37 DHX38 PDIA4 YARS1 YWHAZ CCNA1 RPL10A VCL AMOT NCLN YME1L1 PSAT1 TAGLN2 CTNNB1 VAT1 E2F1 MDC1 UBC AFG3L2 YBX1 IGF2BP3 ORC4 HNRNPC SRRM2
LRRC47 TARDBP CCT6A CLTCL1 PIN1 TUBG1 ARL1 NUFIP2 PTBP1 VIM KRT10 ATAD3B RPL14 KAT2B SEPTIN9 AHRR LARP1 SNRPF ATP5PB DDR1 HMMR PLK1 TFDP1 MAP4K5 TP73
IKBKE KIF26B GMPS FZR1 CTPS1 UBE2A EZR RPL23 DAZAP1 OPA1 CTTN BACC1 EEF1G SIRT3 PRPF19 SRSF7 GRN UBA1 LRWD1 DOK2 WASF2 PRPF31 PTBP3 RPA1 SNAP29
SNRPE HMGB2 HCFC1 MAP4K2 PSMB7 SRSF9 BOD1L1 SACK1A DLGAP5 SYNCRIP STK16 MMS19 MATR3 PPM1B PTGS2 MYC RPL34 TFCP2 NASP ILF3 CDKN1A CALD1 KIT SARS1 P4HB
ATP5PO EIF3A CAD ARF4 ACLY SEMG1 RPL24 SMC3 FKBP1A CAND1 SPDL1 RPL36 CSNK1E SSRP1 DNM2 TBCE RAB15 DCTPP1 MACF1 TPR ATP5F1D ESYT1 RPL35 KIF22 AZI2
SETDB1 SNRNP70 PDPK1 RPS27 PRIM2 RHOC GADD45G KIF2A PYCR1 PTP4A2 AP1G2 PAK4 DCPH1 SF3B5 FIS1 HADHB PFKP RPS25 GADD45B FASN RRM2 BZW1 TFDP2 TP63 SND1
MAPK9 TFAM VHL NUDC RAB1A HNRNPF DDX39B CYFIP2 INSR MYO1C PABPC1 ABCF1 EYA3 RACK1 EIF2AK4 TMEM94 INPP4B SNRPA CDKN1B UBE2L3 PDCD6 SEC22B LBR FER PGM3
MCM5 ADD3 EIF2A ISCU THRAP3 WRAP73 LIG1 VPS45 MRTFA PRIM1 EIF3J CSNK1G3 DDB1 SGK1 TYK2 NEK11 RO60 PTPN18 HNF4A ADD1 CUL2 CAMKK2 YWHAG TCOF1 ANKLE2
PRKCD POLE EIPR1 EIF3E BTK NIF3L1 BARD1 GRK2 XRCC5 RPL10L POLA1 LIG3 PCBP1 PRPF8 PSMB9 HSPH1 BRD4 HSPA9 UHRF1 KHSRP TUBA1B UBE2O MYH9 PML ACTB
H4C6 TUBB1 RUVBL1 TPI1 COL1A1 TSR1 JAK2 CASP4 TEC IQGAP1 PUS1 CSE1L HSPD1 MTOR PIP4K2C FOXK2 CCND3 EPHA7 PSMB6 SPTLC1 PABIR1 XRCC6 PDCD7 HOXB9 MYH10
NUP107 HSPA4 ANP32A MELK CFL1 CCT2 KRT18 DHRS1 ALYREF PTP4A1 GANAB DYNC1H1 PCED1A CCNB3 NOB1 RPS9 CDK5R1 NFYB DNAJC9 MTA2 PSMD8 MIF UHRF2 TTN PKN3
HMGN2 SUB1 IARS1 FEN1 COPA CYFIP1 AFF4 RBFOX2 CDC25C CHD4 ACP1 POLL INPPL1 NOMO2 NUP98 BMPR1A ZYX ALPK3 ACTL6A AARS1 HNRNPM ETFA SMAP1 SF3B3 CKS2
GSTK1 RPLP2 MYBL2 SLC25A5 RPS12 RPS19 ECPAS SPDYA TALDO1 ANXA1 POLA2 REL COPG1 MCM8 RPS3A PSMC3 HDHD5 GORASP2 ALDH18A1 POU2F1 LENG1 CSNK1A1L FUS POLD2 SHMT2
PSME1 ARAF MAP7D2 RPS4X CCT5 PARP10 COX6C BCAS2 SFPQ KAT7 CDC73 HBB TUBA1C FLNB TTK PSMD9 PRKCQ BTBD2 YWHAH DCD CCNG1 SET PTHLH SEC23A AARS2
NELFA FARSA ST13 TOP1 VIPAS39 PSMD13 PKLR CCDC59 COPS5 RPS16 DHX9 MAPK3 PSMB2 PPP1CC PSMC6 TRIP11 ACOT7 RBM4 TSC22D1 STOML1 FABP5 FUBP1 MTRFR S100A8 ATP1A1
XPO5 SPTBN1 PRKAB1 NEK9 RIPK2 ARF1 CCNK PRKCB CAMSAP3 BLK MOGS NUCKS1 RPL30 GTF2I SMC4 LAS1L YBX3 AIFM1 ACSL5 NUMA1 PSMF1 FIP1L1 BIRC5 GTSE1 PSMD12
CLIC4 RPL7 UBXN1 TPX2 AP2B1 IREB2 RBM17 NOSIP USP3 PTK2 ASH2L AHCY GATAD2A ASNS RADIL ZNFX1 DCLK3 PRDX1 PPP2R2D TGFBR1 EPHA5 TNK1 CSTA SMARCA5 KDM2A
KRT77 GRAMD1A ARID4A CHAF1B TRIM25 PRKCA HEBP2 PSMB3 PHB2 GOT1 ENO1 BTG1 NUP160 OXSR1 RBL2 RPS23 DHX16 PIK3C2A E2F4 EPHB4 PGK1 VDAC2 SRRM1 STMN1 VPS39
FBXW7 UGP2 RPS10 MYO1B MAPRE2 CTSD DNMT1 PSMD4 EEF1A2 NACA2 YES1 ABAT TESK2 CC2D1A ARPC2 FH ILRUN GTF2F1 MNDA ACTG1 LATS2 ZNF609 TXN COX5B SP1
EPHB2 PSMC4 QARS PSME2 ENO2 GCN1 HOXA9 TUFM RPL6 PHF6 SAP18 MSH2 MGMT SSB RPS11 DAD1 RBX1 HSPA1B CRTC2 HNRNPK XRCC1 PSMD7 GTF3C4 ESS2 TAF1
MDM2 INCA1 ATF2 EEF1D NFYC MZT2B CDC7 PDE4A HSPA8 LIN54 MAPK1 RPL38 RPL32 SLC25A1 BRCA2 CLK1 PSMB4 HOXC9 RPL27A MAPK6 TNIK UBE3C LIN9 RPS3 PSMD6
ZNF768 DAGLB COPS6 RBBP4 CDK2AP1 VPS4A S100A6 EEF2 TWF1 PSMA4 ACTN1 SMC1A CHAF1A RPRD1A ACO2 PSMA1 COQ8A ABCE1 MARCKSL1 GNB2 ATP2A2 ZMYM3 GMNN H1-4 SORBS3
WEE1 COQ6 TRAP1 CKAP5 FLNC SHC1 H2AC19 CCNB2 LDHAL6A PRPF3 IDH1 PRRC2A YKT6 PSMA5 XPO1 C2CD5 H1-0 MICALL1 ALDOA RRAS2 KAT2A MAP2K2 DNAJA1 SAMHD1 NUP155
TAOK1 USP7 AURKAIP1 NDUFB4 NACA CNOT12 FKBP4 CCT3 PSMD1 SSR4 GSN EPB41L3 RPL8 CCNH CASP3 SNRNP35 TSPYL2 GARS1 BMP2K ID3 CROCC CDK7 NPAT EIF4A1 MYL1
RRM1 CUL1 SF3B1 TRIM28 MED14 NEFM SIN3A PA2G4 CALML5 LIMK2 HCK PLCB3 SLC25A3 SMAD3 CKS1B LYN CCT7 PPP1R35 PLK4 TUBB2A SFN TCP1 CSK ARL8B EFHD2
EFTUD2 SNX3 ADAM28 EML3 PARP1 PPIL1 DDX3X TOPBP1 VARS1 EPB41 FGFR1 MYOF CIC HMGA1 PPP2CB SMAD2 PKMYT1 PFKL RCC2 H1-3 RPS27L TUBA3C SNRPD2 HEY1 DCK
PRPF6 CYP2S1 ACVR1B CRABP1 KLF16 DHX29 SERPINH1 PEBP1 RPS7 GAPVD1 PTMA BACH1 PHLDA3 SIK2 CCNB1 POLD1 RAB23 MAPRE1 PFN1 CKB CRMP1 EIF3I TP53 ATIC CDC23
EIF3H LRCH3 TRIM33 RPL23A PTP4A3 GSTP1 NPM1 CSNK1G2 ARGLU1 PRKCG PRDX6 PRC1 IMPDH2 RPL22 ACAD9 PCNA CSNK2B TAF15 ADK TNFRSF14 PSMA6 PYCR2 HIPK1 ARCN1 ANAPC5
JAK1 CREBBP CSNK1G1 PRKD2 ATRIP LGALS7B RPS18 UBTF DPF2 EIF2AK1 CDKN2D PSMD11 RUNX1 CDKN3 RPS24 PRXL2A MED30 ANP32B CCNA2 TOR1AIP1 SEC24B PPIA ANAPC10 MYL12B PSMC2
IL15RA DEK ATP5MG DPYSL3 RPS27A RAB7A CDC20 PUF60 RPL28 PYGB SUPT6H RAP2C RPL19 TIA1 FLNA FLYWCH1 RPS17 CDT1 RAN RPS21 MYO1D CDC25B COA5 FBL PDE4D
LIMK1 E2F2 C1orf198 PSMC5 NTPCR NPEPPS ERAL1 RPLP0 AKT1 C1orf35 PTCD3 CCND2 EP300 ROCK2 PKN1 ULK3 AP3B1 ALDH8A1 RPS8 UPF1 PGM2 CSNK2A2 CCNE2 DTD1 AP2M1
ID2 HACD3 CCP110 SKP1 HIRA COG7 MCL1 COIL CBS CDK12 CNDP2 GOLGA2 MTA1 HNRNPH1 SNAPIN ASF1A ATP5F1C MAGOHB ELF4 NPDC1 HMGN5 TUBA1A HSP90AA1 NLK PAFAH1B1
HNRNPH3 TBCA RPS6KA4 LMNA UCHL1 CS G3BP2 ARHGAP1 PELP1 MARK4 RALY HADHA PRDX3 CEBPG HNRNPR SRC MED8 ACTA1 HNRNPUL1 BRAF RPL12 CLTC GIPC1 SLC25A22 PSMB1
CDK5 LARS1 LSM14A CNTN2 SFXN1 RBM27 EPHA2 PDHA1 CCNE1 PDIA6 TP53BP1 AZGP1 PRDX2 CLIC1 DHX15 SLK STAP1 SIK3 URI1 CUL4B EPRS1
